Methylophilus methylotrophus: curated Gene Ontology annotations
Source: UniProt-GOA
Evidence codes: EXP inferred from experiment; ND no data

cellular_component (cellular component, GO:0005575)
- cycA (Cytochrome c''): is active in, ND

biological_process (biological process, GO:0008150)
- cycA: involved in, ND

molecular_function (molecular function, GO:0003674)
- cycA: enables, ND

trimethylamine dehydrogenase activity (molecular function, GO:0050470)
- tmd (Trimethylamine dehydrogenase): enables, EXP PMID:1551870
